Gene set: esophageal disease
Species: Homo sapiens
Database: Harmonizome dataset DISEASES Experimental Gene-Disease Association Evidence Scores
Description: A gastrointestinal system disease that is located_in the esophagus. (Human Disease Ontology, DOID_6050)
Set type: disease
Association: gene-disease associations by integrating evidence from experimental studies
Measurement: genetic association by data aggregation from genome-wide association and other genetic association studies

Genes (9):
- TSLP (thymic stromal lymphopoietin)
- WDR36 (WD repeat domain 36)
- PRIM2 (DNA primase subunit 2)
- SHROOM3 (shroom family member 3)
- STAT6 (signal transducer and activator of transcription 6)
- ERICH5 (glutamate rich 5)
- SNTB1 (syntrophin beta 1)
- DSG1 (desmoglein 1)
- NRG3 (neuregulin 3)
